Organism: Saccharomyces cerevisiae S288C
Source: Saccharomyces Genome Database phenotype annotations (part 2 of 3)

Genes whose perturbation gives this phenotype, continued:
- MDS3: null, homozygous diploid, systematic mutation set, exponential phase | heat shock (50°C), resistance scale of 1 (least) to 4 (most) resistant: 2 PMID:24142923; null, homozygous diploid, systematic mutation set, stationary phase | heat shock (50°C), resistance scale of 1 (least) to 4 (most) resistant: 2 PMID:24142923
- MEH1 (Meh1p): null, homozygous diploid, large-scale survey, exponential phase | heat shock (50°C), resistance scale of 1 (least) to 4 (most) resistant: 3 PMID:24142923; null, homozygous diploid, systematic mutation set, stationary phase | heat shock (50°C), resistance scale of 1 (least) to 4 (most) resistant: 3 PMID:24142923
- MEI4 (Mei4p): null, homozygous diploid, systematic mutation set, stationary phase | heat shock (50°C), resistance scale of 1 (least) to 4 (most) resistant: 2 PMID:24142923
- MEP2: null, classical genetics, heat shock (55°C) PMID:16418483
- MET30: null, heterozygous diploid, systematic mutation set, exponential phase | heat shock (50°C), resistance scale of 1 (least) to 4 (most) resistant: 2 PMID:24142923
- MEX67: null, heterozygous diploid, systematic mutation set, exponential phase | heat shock (50°C), resistance scale of 1 (least) to 4 (most) resistant: 2 PMID:24142923
- MFB1: null, homozygous diploid, systematic mutation set, stationary phase | heat shock (50°C), resistance scale of 1 (least) to 4 (most) resistant: 1 PMID:24142923
- MGL2: null, homozygous diploid, systematic mutation set, exponential phase | heat shock (50°C), resistance scale of 1 (least) to 4 (most) resistant: 2 PMID:24142923
- MGM101: null, homozygous diploid, systematic mutation set, stationary phase | heat shock (50°C), resistance scale of 1 (least) to 4 (most) resistant: 2 PMID:24142923
- MIG1: null, homozygous diploid, systematic mutation set, stationary phase | heat shock (50°C), resistance scale of 1 (least) to 4 (most) resistant: 3 PMID:24142923
- MLF3: null, homozygous diploid, systematic mutation set, stationary phase | heat shock (50°C), resistance scale of 1 (least) to 4 (most) resistant: 3 PMID:24142923
- MOH1: null, classical genetics, heat shock, 50 °C, 20 min PMID:28173693
- MPC3: null, homozygous diploid, systematic mutation set, stationary phase | heat shock (50°C), resistance scale of 1 (least) to 4 (most) resistant: 3 PMID:24142923
- MPP6: null, homozygous diploid, systematic mutation set, stationary phase | heat shock (50°C), resistance scale of 1 (least) to 4 (most) resistant: 2 PMID:24142923
- MPT5: null, homozygous diploid, systematic mutation set, exponential phase | heat shock (50°C), resistance scale of 1 (least) to 4 (most) resistant: 2 PMID:24142923; null, homozygous diploid, systematic mutation set, stationary phase | heat shock (50°C), resistance scale of 1 (least) to 4 (most) resistant: 4 PMID:24142923
- MRN1: null, homozygous diploid, large-scale survey, exponential phase | heat shock (50°C), resistance scale of 1 (least) to 4 (most) resistant: 3 PMID:24142923; null, homozygous diploid, systematic mutation set, stationary phase | heat shock (50°C), resistance scale of 1 (least) to 4 (most) resistant: 1 PMID:24142923
- MRPL13: null, homozygous diploid, systematic mutation set, stationary phase | heat shock (50°C), resistance scale of 1 (least) to 4 (most) resistant: 2 PMID:24142923
- MRPL32: null, homozygous diploid, systematic mutation set, stationary phase | heat shock (50°C), resistance scale of 1 (least) to 4 (most) resistant: 2 PMID:24142923
- MRPL38: null, homozygous diploid, systematic mutation set, stationary phase | heat shock (50°C), resistance scale of 1 (least) to 4 (most) resistant: 2 PMID:24142923
- MRT4: null, homozygous diploid, systematic mutation set, stationary phase | heat shock (50°C), resistance scale of 1 (least) to 4 (most) resistant: 2 PMID:24142923
- MSP1: null, homozygous diploid, large-scale survey, exponential phase | heat shock (50°C), resistance scale of 1 (least) to 4 (most) resistant: 3 PMID:24142923
- MTC4: null, classical genetics, heat shock (55°C) PMID:23167605
- MTC5: null, homozygous diploid, systematic mutation set, exponential phase | heat shock (50°C), resistance scale of 1 (least) to 4 (most) resistant: 2 PMID:24142923; null, homozygous diploid, systematic mutation set, stationary phase | heat shock (50°C), resistance scale of 1 (least) to 4 (most) resistant: 2 PMID:24142923
- MTR3: null, heterozygous diploid, systematic mutation set, exponential phase | heat shock (50°C), resistance scale of 1 (least) to 4 (most) resistant: 2 PMID:24142923
- MTR4: null, heterozygous diploid, systematic mutation set, stationary phase | heat shock (50°C), resistance scale of 1 (least) to 4 (most) resistant: 4 PMID:24142923
- MUP1: null, homozygous diploid, systematic mutation set, stationary phase | heat shock (50°C), resistance scale of 1 (least) to 4 (most) resistant: 1 PMID:24142923
- NAN1: null, heterozygous diploid, systematic mutation set, exponential phase | heat shock (50°C), resistance scale of 1 (least) to 4 (most) resistant: 1 PMID:24142923
- NAT1 (peptide alpha-N-acetyltransferase complex A subunit NAT1): null, homozygous diploid, systematic mutation set, stationary phase | heat shock (50°C), resistance scale of 1 (least) to 4 (most) resistant: 3 PMID:24142923
- NEM1 (Nem1-Spo7 phosphatase catalytic subunit NEM1): null, homozygous diploid, systematic mutation set, stationary phase | heat shock (50°C), resistance scale of 1 (least) to 4 (most) resistant: 1 PMID:24142923
- NEW1 (New1p): null, homozygous diploid, large-scale survey, exponential phase | heat shock (50°C), resistance scale of 1 (least) to 4 (most) resistant: 3 PMID:24142923
- NMA111 (Nma111p): null, classical genetics, elevated temperature (50°C) PMID:14657274
- NOC2: null, heterozygous diploid, systematic mutation set, exponential phase | heat shock (50°C), resistance scale of 1 (least) to 4 (most) resistant: 2 PMID:24142923
- NOP12: null, homozygous diploid, systematic mutation set, stationary phase | heat shock (50°C), resistance scale of 1 (least) to 4 (most) resistant: 3 PMID:24142923
- NOT3: null, homozygous diploid, systematic mutation set, exponential phase | heat shock (50°C), resistance scale of 1 (least) to 4 (most) resistant: 2 PMID:24142923; null, homozygous diploid, systematic mutation set, stationary phase | heat shock (50°C), resistance scale of 1 (least) to 4 (most) resistant: 3 PMID:24142923
- NSE3 (Smc5-Smc6 complex subunit NSE3): null, homozygous diploid, systematic mutation set, stationary phase | heat shock (50°C), resistance scale of 1 (least) to 4 (most) resistant: 1 PMID:24142923
- NUC1: null, homozygous diploid, systematic mutation set, stationary phase | heat shock (50°C), resistance scale of 1 (least) to 4 (most) resistant: 2 PMID:24142923
- NUP57: null, homozygous diploid, systematic mutation set, stationary phase | heat shock (50°C), resistance scale of 1 (least) to 4 (most) resistant: 1 PMID:24142923
- OCA4: null, homozygous diploid, systematic mutation set, exponential phase | heat shock (50°C), resistance scale of 1 (least) to 4 (most) resistant: 2 PMID:24142923; null, homozygous diploid, systematic mutation set, stationary phase | heat shock (50°C), resistance scale of 1 (least) to 4 (most) resistant: 3 PMID:24142923
- OCA5: null, homozygous diploid, large-scale survey, exponential phase | heat shock (50°C), resistance scale of 1 (least) to 4 (most) resistant: 3 PMID:24142923
- OCA6 (protein-tyrosine-phosphatase): null, homozygous diploid, systematic mutation set, exponential phase | heat shock (50°C), resistance scale of 1 (least) to 4 (most) resistant: 2 PMID:24142923; null, homozygous diploid, systematic mutation set, stationary phase | heat shock (50°C), resistance scale of 1 (least) to 4 (most) resistant: 1 PMID:24142923
- OLE1: null, homozygous diploid, systematic mutation set, stationary phase | heat shock (50°C), resistance scale of 1 (least) to 4 (most) resistant: 2 PMID:24142923
- OPI11: null, homozygous diploid, systematic mutation set, stationary phase | heat shock (50°C), resistance scale of 1 (least) to 4 (most) resistant: 3 PMID:24142923
- OPI9: null, homozygous diploid, systematic mutation set, stationary phase | heat shock (50°C), resistance scale of 1 (least) to 4 (most) resistant: 1 PMID:24142923
- OST1: null, homozygous diploid, large-scale survey, exponential phase | heat shock (50°C), resistance scale of 1 (least) to 4 (most) resistant: 3 PMID:24142923; null, homozygous diploid, systematic mutation set, stationary phase | heat shock (50°C), resistance scale of 1 (least) to 4 (most) resistant: 2 PMID:24142923
- PAC10: null, homozygous diploid, systematic mutation set, stationary phase | heat shock (50°C), resistance scale of 1 (least) to 4 (most) resistant: 2 PMID:24142923
- PAM16 (import motor complex subunit PAM16): null, homozygous diploid, systematic mutation set, stationary phase | heat shock (50°C), resistance scale of 1 (least) to 4 (most) resistant: 1 PMID:24142923
- PAU5: null, homozygous diploid, systematic mutation set, stationary phase | heat shock (50°C), resistance scale of 1 (least) to 4 (most) resistant: 2 PMID:24142923
- PCL9: null, homozygous diploid, systematic mutation set, stationary phase | heat shock (50°C), resistance scale of 1 (least) to 4 (most) resistant: 1 PMID:24142923
- PDR18: null, homozygous diploid, systematic mutation set, exponential phase | heat shock (50°C), resistance scale of 1 (least) to 4 (most) resistant: 1 PMID:24142923
- PDX3: null, homozygous diploid, systematic mutation set, stationary phase | heat shock (50°C), resistance scale of 1 (least) to 4 (most) resistant: 2 PMID:24142923
- PER33: null, homozygous diploid, systematic mutation set, stationary phase | heat shock (50°C), resistance scale of 1 (least) to 4 (most) resistant: 1 PMID:24142923
- PET100: null, homozygous diploid, large-scale survey, exponential phase | heat shock (50°C), resistance scale of 1 (least) to 4 (most) resistant: 3 PMID:24142923
- PET127: null, homozygous diploid, systematic mutation set, exponential phase | heat shock (50°C), resistance scale of 1 (least) to 4 (most) resistant: 1 PMID:24142923
- PFA3: null, homozygous diploid, systematic mutation set, exponential phase | heat shock (50°C), resistance scale of 1 (least) to 4 (most) resistant: 1 PMID:24142923; null, homozygous diploid, systematic mutation set, stationary phase | heat shock (50°C), resistance scale of 1 (least) to 4 (most) resistant: 1 PMID:24142923
- PFD1: null, homozygous diploid, systematic mutation set, stationary phase | heat shock (50°C), resistance scale of 1 (least) to 4 (most) resistant: 1 PMID:24142923
- PFK1: null, homozygous diploid, systematic mutation set, stationary phase | heat shock (50°C), resistance scale of 1 (least) to 4 (most) resistant: 3 PMID:24142923
- PGS1: null, homozygous diploid, systematic mutation set, exponential phase | heat shock (50°C), resistance scale of 1 (least) to 4 (most) resistant: 2 PMID:24142923
- PIL1: null, classical genetics, exponential phase | heat shock (45°C), 2-fold more resistant than wt PMID:15016821; null, classical genetics, stationary phase | heat shock (45°C), 3-fold more resistant than wt PMID:15016821
- PKH1: null, homozygous diploid, systematic mutation set, stationary phase | heat shock (50°C), resistance scale of 1 (least) to 4 (most) resistant: 3 PMID:24142923
- PKH2: null, classical genetics, heat shock (55°C) PMID:23167605
- PMD1: null, homozygous diploid, systematic mutation set, stationary phase | heat shock (50°C), resistance scale of 1 (least) to 4 (most) resistant: 1 PMID:24142923
- PML39: null, homozygous diploid, systematic mutation set, stationary phase | heat shock (50°C), resistance scale of 1 (least) to 4 (most) resistant: 1 PMID:24142923
- POP5: null, homozygous diploid, systematic mutation set, stationary phase | heat shock (50°C), resistance scale of 1 (least) to 4 (most) resistant: 3 PMID:24142923
- PPE1: null, homozygous diploid, systematic mutation set, stationary phase | heat shock (50°C), resistance scale of 1 (least) to 4 (most) resistant: 1 PMID:24142923
- PRM7: null, homozygous diploid, systematic mutation set, stationary phase | heat shock (50°C), resistance scale of 1 (least) to 4 (most) resistant: 3 PMID:24142923
- PRP19: null, homozygous diploid, systematic mutation set, stationary phase | heat shock (50°C), resistance scale of 1 (least) to 4 (most) resistant: 1 PMID:24142923
- PRP31: null, homozygous diploid, systematic mutation set, stationary phase | heat shock (50°C), resistance scale of 1 (least) to 4 (most) resistant: 3 PMID:24142923
- PRP39: null, homozygous diploid, systematic mutation set, stationary phase | heat shock (50°C), resistance scale of 1 (least) to 4 (most) resistant: 3 PMID:24142923
- PRX1: overexpression, classical genetics, heat shock (50°C) PMID:10821871
- PUF3: null, homozygous diploid, systematic mutation set, stationary phase | heat shock (50°C), resistance scale of 1 (least) to 4 (most) resistant: 2 PMID:24142923
- PUF4: null, homozygous diploid, systematic mutation set, stationary phase | heat shock (50°C), resistance scale of 1 (least) to 4 (most) resistant: 3 PMID:24142923
- PUF6 (Puf6p): null, homozygous diploid, systematic mutation set, stationary phase | heat shock (50°C), resistance scale of 1 (least) to 4 (most) resistant: 3 PMID:24142923
- PUS7: null, homozygous diploid, systematic mutation set, stationary phase | heat shock (50°C), resistance scale of 1 (least) to 4 (most) resistant: 2 PMID:24142923
- PUT1: null, classical genetics, heat shock (50°C) PMID:19734662
- RAD50 (MRX complex DNA-binding subunit): null, homozygous diploid, systematic mutation set, stationary phase | heat shock (50°C), resistance scale of 1 (least) to 4 (most) resistant: 2 PMID:24142923
- RAD51: null, homozygous diploid, systematic mutation set, stationary phase | heat shock (50°C), resistance scale of 1 (least) to 4 (most) resistant: 2 PMID:24142923
- RAD52: null, homozygous diploid, systematic mutation set, stationary phase | heat shock (50°C), resistance scale of 1 (least) to 4 (most) resistant: 2 PMID:24142923
- RAD54: null, homozygous diploid, systematic mutation set, stationary phase | heat shock (50°C), resistance scale of 1 (least) to 4 (most) resistant: 1 PMID:24142923
- RAD55: null, homozygous diploid, systematic mutation set, stationary phase | heat shock (50°C), resistance scale of 1 (least) to 4 (most) resistant: 2 PMID:24142923
- RDH54: null, homozygous diploid, systematic mutation set, stationary phase | heat shock (50°C), resistance scale of 1 (least) to 4 (most) resistant: 2 PMID:24142923
- REC114: null, homozygous diploid, systematic mutation set, stationary phase | heat shock (50°C), resistance scale of 1 (least) to 4 (most) resistant: 2 PMID:24142923
- REI1 (Rei1p): null, classical genetics, heat shock (55°C) PMID:23167605
- RGI2: null, homozygous diploid, systematic mutation set, exponential phase | heat shock (50°C), resistance scale of 1 (least) to 4 (most) resistant: 2 PMID:24142923; null, homozygous diploid, systematic mutation set, stationary phase | heat shock (50°C), resistance scale of 1 (least) to 4 (most) resistant: 1 PMID:24142923
- RGT2: null, homozygous diploid, systematic mutation set, stationary phase | heat shock (50°C), resistance scale of 1 (least) to 4 (most) resistant: 2 PMID:24142923
- RHO5 (Rho family GTPase RHO5): null, heterozygous diploid, systematic mutation set, stationary phase | heat shock (50°C), resistance scale of 1 (least) to 4 (most) resistant: 2 PMID:24142923
- RIB1: null, homozygous diploid, systematic mutation set, stationary phase | heat shock (50°C), resistance scale of 1 (least) to 4 (most) resistant: 3 PMID:24142923
- RIB4: null, homozygous diploid, systematic mutation set, exponential phase | heat shock (50°C), resistance scale of 1 (least) to 4 (most) resistant: 1 PMID:24142923; null, homozygous diploid, systematic mutation set, stationary phase | heat shock (50°C), resistance scale of 1 (least) to 4 (most) resistant: 2 PMID:24142923
- RIB7: null, homozygous diploid, systematic mutation set, stationary phase | heat shock (50°C), resistance scale of 1 (least) to 4 (most) resistant: 3 PMID:24142923
- RIC1: null, homozygous diploid, systematic mutation set, stationary phase | heat shock (50°C), resistance scale of 1 (least) to 4 (most) resistant: 2 PMID:24142923
- RIT1: null, homozygous diploid, systematic mutation set, stationary phase | heat shock (50°C), resistance scale of 1 (least) to 4 (most) resistant: 2 PMID:24142923
- RKM1: null, homozygous diploid, large-scale survey, exponential phase | heat shock (50°C), resistance scale of 1 (least) to 4 (most) resistant: 3 PMID:24142923; null, homozygous diploid, systematic mutation set, stationary phase | heat shock (50°C), resistance scale of 1 (least) to 4 (most) resistant: 3 PMID:24142923
- RLP7: null, heterozygous diploid, systematic mutation set, stationary phase | heat shock (50°C), resistance scale of 1 (least) to 4 (most) resistant: 4 PMID:24142923
- RNA14: null, heterozygous diploid, systematic mutation set, exponential phase | heat shock (50°C), resistance scale of 1 (least) to 4 (most) resistant: 1 PMID:24142923
- RNR2: null, homozygous diploid, large-scale survey, exponential phase | heat shock (50°C), resistance scale of 1 (least) to 4 (most) resistant: 3 PMID:24142923; null, homozygous diploid, systematic mutation set, stationary phase | heat shock (50°C), resistance scale of 1 (least) to 4 (most) resistant: 3 PMID:24142923
- ROX3: null, homozygous diploid, systematic mutation set, stationary phase | heat shock (50°C), resistance scale of 1 (least) to 4 (most) resistant: 2 PMID:24142923
- RPA34: null, homozygous diploid, large-scale survey, exponential phase | heat shock (50°C), resistance scale of 1 (least) to 4 (most) resistant: 3 PMID:24142923; null, homozygous diploid, systematic mutation set, stationary phase | heat shock (50°C), resistance scale of 1 (least) to 4 (most) resistant: 3 PMID:24142923
- RPA49: null, homozygous diploid, large-scale survey, exponential phase | heat shock (50°C), resistance scale of 1 (least) to 4 (most) resistant: 3 PMID:24142923
- RPL10: null, heterozygous diploid, systematic mutation set, exponential phase | heat shock (50°C), resistance scale of 1 (least) to 4 (most) resistant: 1 PMID:24142923
- RPL11B: null, homozygous diploid, systematic mutation set, stationary phase | heat shock (50°C), resistance scale of 1 (least) to 4 (most) resistant: 2 PMID:24142923
- RPL12B: null, homozygous diploid, systematic mutation set, stationary phase | heat shock (50°C), resistance scale of 1 (least) to 4 (most) resistant: 2 PMID:24142923
- RPL13A: null, classical genetics, heat shock (55°C) PMID:23167605
- RPL17B: null, homozygous diploid, systematic mutation set, stationary phase | heat shock (50°C), resistance scale of 1 (least) to 4 (most) resistant: 3 PMID:24142923
- RPL18A: null, heterozygous diploid, systematic mutation set, exponential phase | heat shock (50°C), resistance scale of 1 (least) to 4 (most) resistant: 2 PMID:24142923
- RPL19A: null, classical genetics, heat shock (55°C) PMID:23167605; null, homozygous diploid, systematic mutation set, exponential phase | heat shock (50°C), resistance scale of 1 (least) to 4 (most) resistant: 1 PMID:24142923; null, homozygous diploid, systematic mutation set, stationary phase | heat shock (50°C), resistance scale of 1 (least) to 4 (most) resistant: 3 PMID:24142923
- RPL19B: null, homozygous diploid, systematic mutation set, stationary phase | heat shock (50°C), resistance scale of 1 (least) to 4 (most) resistant: 3 PMID:24142923
- RPL20B: null, classical genetics, heat shock (55°C) PMID:23167605
- RPL21A: null, heterozygous diploid, systematic mutation set, exponential phase | heat shock (50°C), resistance scale of 1 (least) to 4 (most) resistant: 2 PMID:24142923
- RPL21B: null, homozygous diploid, systematic mutation set, stationary phase | heat shock (50°C), resistance scale of 1 (least) to 4 (most) resistant: 3 PMID:24142923
- RPL22A: null, classical genetics, heat shock (55°C) PMID:23167605
- RPL23A: null, classical genetics, heat shock (55°C) PMID:23167605
- RPL24B: null, homozygous diploid, systematic mutation set, stationary phase | heat shock (50°C), resistance scale of 1 (least) to 4 (most) resistant: 2 PMID:24142923
- RPL26A (60S ribosomal protein uL24 RPL26A): null, homozygous diploid, systematic mutation set, stationary phase | heat shock (50°C), resistance scale of 1 (least) to 4 (most) resistant: 3 PMID:24142923
- RPL26B: null, homozygous diploid, systematic mutation set, stationary phase | heat shock (50°C), resistance scale of 1 (least) to 4 (most) resistant: 2 PMID:24142923
- RPL31B (60S ribosomal protein eL31 RPL31B): null, homozygous diploid, systematic mutation set, stationary phase | heat shock (50°C), resistance scale of 1 (least) to 4 (most) resistant: 3 PMID:24142923
- RPL32: null, heterozygous diploid, systematic mutation set, exponential phase | heat shock (50°C), resistance scale of 1 (least) to 4 (most) resistant: 2 PMID:24142923; null, heterozygous diploid, systematic mutation set, stationary phase | heat shock (50°C), resistance scale of 1 (least) to 4 (most) resistant: 2 PMID:24142923
- RPL34B: null, classical genetics, heat shock (55°C) PMID:23167605; null, homozygous diploid, systematic mutation set, exponential phase | heat shock (50°C), resistance scale of 1 (least) to 4 (most) resistant: 2 PMID:24142923; null, homozygous diploid, systematic mutation set, stationary phase | heat shock (50°C), resistance scale of 1 (least) to 4 (most) resistant: 2 PMID:24142923
- RPL35B: null, homozygous diploid, systematic mutation set, stationary phase | heat shock (50°C), resistance scale of 1 (least) to 4 (most) resistant: 1 PMID:24142923
- RPL37B: null, classical genetics, heat shock (55°C) PMID:23167605
- RPL38: null, homozygous diploid, systematic mutation set, stationary phase | heat shock (50°C), resistance scale of 1 (least) to 4 (most) resistant: 1 PMID:24142923
- RPL43B: null, homozygous diploid, systematic mutation set, stationary phase | heat shock (50°C), resistance scale of 1 (least) to 4 (most) resistant: 3 PMID:24142923
- RPL4A: null, homozygous diploid, systematic mutation set, stationary phase | heat shock (50°C), resistance scale of 1 (least) to 4 (most) resistant: 2 PMID:24142923
- RPL8B: null, homozygous diploid, systematic mutation set, stationary phase | heat shock (50°C), resistance scale of 1 (least) to 4 (most) resistant: 1 PMID:24142923
- RPL9A: null, classical genetics, heat shock (55°C) PMID:23167605
- RPL9B: null, homozygous diploid, systematic mutation set, exponential phase | heat shock (50°C), resistance scale of 1 (least) to 4 (most) resistant: 2 PMID:24142923; null, homozygous diploid, systematic mutation set, stationary phase | heat shock (50°C), resistance scale of 1 (least) to 4 (most) resistant: 3 PMID:24142923
- RPN4: null, homozygous diploid, systematic mutation set, stationary phase | heat shock (50°C), resistance scale of 1 (least) to 4 (most) resistant: 2 PMID:24142923
- RPP1A: null, homozygous diploid, systematic mutation set, stationary phase | heat shock (50°C), resistance scale of 1 (least) to 4 (most) resistant: 2 PMID:24142923
- RPP2A: null, homozygous diploid, systematic mutation set, stationary phase | heat shock (50°C), resistance scale of 1 (least) to 4 (most) resistant: 3 PMID:24142923
- RPP2B: null, classical genetics, heat shock (55°C) PMID:23167605
- RPS0B: null, homozygous diploid, systematic mutation set, stationary phase | heat shock (50°C), resistance scale of 1 (least) to 4 (most) resistant: 1 PMID:24142923
- RPS11A: null, homozygous diploid, systematic mutation set, exponential phase | heat shock (50°C), resistance scale of 1 (least) to 4 (most) resistant: 1 PMID:24142923
- RPS13 (40S ribosomal protein uS15 RPS13): null, heterozygous diploid, systematic mutation set, exponential phase | heat shock (50°C), resistance scale of 1 (least) to 4 (most) resistant: 1 PMID:24142923
- RPS16A: null, homozygous diploid, systematic mutation set, exponential phase | heat shock (50°C), resistance scale of 1 (least) to 4 (most) resistant: 1 PMID:24142923
- RPS23A: null, homozygous diploid, systematic mutation set, stationary phase | heat shock (50°C), resistance scale of 1 (least) to 4 (most) resistant: 1 PMID:24142923
- RPS29A: null, homozygous diploid, systematic mutation set, exponential phase | heat shock (50°C), resistance scale of 1 (least) to 4 (most) resistant: 1 PMID:24142923; null, homozygous diploid, systematic mutation set, stationary phase | heat shock (50°C), resistance scale of 1 (least) to 4 (most) resistant: 2 PMID:24142923
- RPS29B: null, homozygous diploid, systematic mutation set, stationary phase | heat shock (50°C), resistance scale of 1 (least) to 4 (most) resistant: 3 PMID:24142923
- RPS31: null, heterozygous diploid, systematic mutation set, exponential phase | heat shock (50°C), resistance scale of 1 (least) to 4 (most) resistant: 2 PMID:24142923; null, homozygous diploid, large-scale survey, exponential phase | heat shock (50°C), resistance scale of 1 (least) to 4 (most) resistant: 3 PMID:24142923; null, homozygous diploid, systematic mutation set, stationary phase | heat shock (50°C), resistance scale of 1 (least) to 4 (most) resistant: 3 PMID:24142923
- RPS4A: null, homozygous diploid, systematic mutation set, stationary phase | heat shock (50°C), resistance scale of 1 (least) to 4 (most) resistant: 1 PMID:24142923
- RPS5: null, heterozygous diploid, systematic mutation set, stationary phase | heat shock (50°C), resistance scale of 1 (least) to 4 (most) resistant: 3 PMID:24142923
- RPS7A: null, homozygous diploid, large-scale survey, exponential phase | heat shock (50°C), resistance scale of 1 (least) to 4 (most) resistant: 3 PMID:24142923; null, homozygous diploid, systematic mutation set, stationary phase | heat shock (50°C), resistance scale of 1 (least) to 4 (most) resistant: 2 PMID:24142923
- RPS8A: null, homozygous diploid, systematic mutation set, stationary phase | heat shock (50°C), resistance scale of 1 (least) to 4 (most) resistant: 3 PMID:24142923
- RPS9B: null, heterozygous diploid, systematic mutation set, exponential phase | heat shock (50°C), resistance scale of 1 (least) to 4 (most) resistant: 2 PMID:24142923
- RRN7 (Rrn7p): null, homozygous diploid, systematic mutation set, exponential phase | heat shock (50°C), resistance scale of 1 (least) to 4 (most) resistant: 2 PMID:24142923; null, homozygous diploid, systematic mutation set, stationary phase | heat shock (50°C), resistance scale of 1 (least) to 4 (most) resistant: 3 PMID:24142923
- RRP46: null, heterozygous diploid, systematic mutation set, exponential phase | heat shock (50°C), resistance scale of 1 (least) to 4 (most) resistant: 1 PMID:24142923
- RRP8: null, homozygous diploid, systematic mutation set, stationary phase | heat shock (50°C), resistance scale of 1 (least) to 4 (most) resistant: 1 PMID:24142923
- RSA3: null, homozygous diploid, systematic mutation set, stationary phase | heat shock (50°C), resistance scale of 1 (least) to 4 (most) resistant: 3 PMID:24142923
- RSC8 (Rsc8p): null, heterozygous diploid, systematic mutation set, exponential phase | heat shock (50°C), resistance scale of 1 (least) to 4 (most) resistant: 1 PMID:24142923
- RTS1: null, homozygous diploid, systematic mutation set, exponential phase | heat shock (50°C), resistance scale of 1 (least) to 4 (most) resistant: 1 PMID:24142923
- RTT101 (cullin RTT101): null, homozygous diploid, systematic mutation set, stationary phase | heat shock (50°C), resistance scale of 1 (least) to 4 (most) resistant: 1 PMID:24142923
- SAC3: null, homozygous diploid, systematic mutation set, stationary phase | heat shock (50°C), resistance scale of 1 (least) to 4 (most) resistant: 3 PMID:24142923
- SAM2: null, homozygous diploid, systematic mutation set, stationary phase | heat shock (50°C), resistance scale of 1 (least) to 4 (most) resistant: 3 PMID:24142923
- SBP1 (Sbp1p): null, homozygous diploid, systematic mutation set, stationary phase | heat shock (50°C), resistance scale of 1 (least) to 4 (most) resistant: 3 PMID:24142923
- SCH9: unspecified, classical genetics, heat shock (55°C) PMID:11292860; null, classical genetics, chronologically aging cells | heat shock (55°C), resistance increased in aging cells PMID:16286010; null, classical genetics, heat shock (55°C) PMID:23167605

Phenotype: innate thermotolerance: increased
The natural or innate ability of a cell to survive a period of exposure to an acute heat shock without pretreatment.
